PMC3412851-pone.0042377.s001.xls-104T Vs 104N up-Unnamed 22
Homo sapiens, Enrichr library Rummagene signatures

Study: PMC3412851
Set type: gene sets mined from supplementary tables of open-access papers
Resource: https://rummagene.com/

Labelled up (481):
GJD3, SOD1, SEC14L2, TLDC2, MAT2A, ZNF25, ZNF267, POLR3GL, ZNF728, PTPRN, TMX2, FAM135A, TMEM41B, LST1, BCAS3, GUCY1A1, APPBP2, THADA, GRIN2B, MFAP3, UNC5C, PIP5KL1, ATP6AP1, TTC28, KCNQ3,
RUNX1, MAGOH, GARIN4, RO60, PCGF3, YIPF6, EEF1G, AKT3, RBPMS, UNKL, LRRC37A2, PIKFYVE, VPS35L, ZDHHC20, ATXN1, ACAA2, PSMB8, PCBP1, LRCH3, CAP2, SF1, ALG13, TFDP2, ACSBG2, INPP5B,
ZNF90, TICAM2, MESD, ZNF836, HDLBP, CDC27, UBE3A, TSLIG3A, PGM3, ZNF735, SPCS3, PJA2, TFCP2, CD6, ZDHHC9, SHOC2, CEBPZ, CCL4, ZYX, ATP7B, KIAA1671, CASZ1, ARF1, GLS, EEIG1,
ZSCAN2, INO80D, XRRA1, LAGE3, LDB2, TOR1AIP2, CANX, TMEM147, ACOT13, MGAT1, SH3BP5L, CYREN, ATP6V0A2, ST6GALNAC4, UBE2B, CRIM1, SVIL, INPP5F, ATP10D, GNAI3, F11R, IRF2BP2, TMED7-TICAM2, CNST, ANKRD35,
ESRP2, NOP56, LRRC37B, TNXB, KMT2C, PSMD14, ATAD1, KDM2B, TAF1A, ADORA2A, NCR3, PTPRM, TTC39C, TMED7, MAP7, CTDNEP1, HIKESHI, PCGF1, BID, WDR90, CYP21A1P, GMEB2, CASTOR2, DHX35, SIGLEC16,
SLC15A3, OSGEPL1, IL17RA, EMX2, MAPRE2, TNPO1, CCNT2, SFMBT2, CALCA, LBX2, HP1BP3, PIAS3, RAD51B, EPB41L4A, EPB41, GYS1, SAMD4A, SATB2, FTCD, PTCD2, ITSN2, ANXA2, PTPRC, TSTD1, PARP8,
MIGA1, ZNF708, AAK1, ZNF506, PDE4DIP, DENND3, TOP3A, ANKRD34A, BIRC5, UHMK1, LATS2, ZNF490, CFLAR, ZNF143, SV2C, TRIM2, ZNF496, ZNF668, PEX11B, ADCY5, GRAP, RNF115, CFAP126, KLF17, KLHL23,
SLF2, CCL4L1, HACD2, TTC21B, CEMIP, KIF23, CFAP206, HHIP, L3MBTL4, SEC14L1, RBM34, LPIN2, DIP2C, FEM1C, RPP38, GOLPH3, DENND1B, TNFRSF14, DEXI, CUL1, PIGK, SUCNR1, USP21, HIF1A, LRRC37A3,
PDIA5, HYCC2, QKI, NUP62CL, ARMC5, USP27X, DPYD, TRIM34, STAG3, PROSER2, GON4L, ZNF726, APC2, HOXD9, ZFHX3, RGS20, NUP153, WNT9A, KCNQ1, MVD, WNT3A, SLC22A5, EYA2, KCNV2, NHLRC2,
HSF2BP, CACUL1, KIAA0825, RUVBL2, ISY1, NDUFB2, TIA1, PPOX, PRKAG2, MR1, ZNF679, POU2F1, DPM2, HDAC4, YY1AP1, H2AJ, CA5B, INTS6, PVRIG, C8orf44-SGK3, HOXB3, EIF4A1, MRPS22, KIF11, XKR4,
MZT2A, ISY1-RAB43, FUBP3, MPND, IRF6, ZNF732, PRRC2C, LAMA5, MDM2, TUT1, BRD3, PEAK1, ZEB2, CASTOR3P, RCC1, WWOX, CCDC74B, MET, SNAP47, IREB2, PSMG4, SDCCAG8, SIK3, PIK3CD, GPHRA,
HNRNPU, SIGLEC11, MTX1, NUDT17, TXNIP, COL18A1, PTP4A1, RNF32, ENG, SIGLEC10, GNPTG, ABCD4, RABL2B, JMJD4, VAPB, ZNF841, CCL4L2, MYLK, CCDC74A, MCRIP2, RABL2A, TTN, LIMS1, UFC1, ANKRD44,
TAP1, TMEM64, ASH1L, ZNF595, SIAH1, PHRF1, ADCY9, LRRC27, CYP21A2, CDH12, ZNF486, MAN1B1, WWC2, EXPH5, RNASEH2B, SGK3, PITPNB, GRAPL, GAPDHS, RNF135, FAR2, PDZK1P1, RAB11FIP2, WAC, BEAN1,
ETS2, PRKCE, SENP7, ALKBH3, TMEM140, PAFAH1B2, JAKMIP3, AADAC, ZMYM3, PCYT1B, ZNF117, ATP1A1, SRPK2, DYNLL1, ANXA2P2, DESI2, KANSL1L, RBM39, AGAP1, C1RL, ENTPD1, KIAA1217, RAB10, CAMTA1, SCML2,
SETDB1, ZNF8, CLEC4A, NNT, CDC73, RPGRIP1L, CCR6, ST3GAL1, SLC4A5, GALNT18, SLC1A5, PAQR5, CEP295, ITPRIPL2, MED19, NFATC3, NMT2, TMEM132A, PSMD7, RAB3GAP2, WDFY4, SRGAP1, ADRA1B, FKBP5, AK1,
ZNF722, GPBP1L1, USP34, CENPF, RREB1, FTO, ZNF532, TRAF3IP3, CAT, SCUBE3, ASAP1, ARMC9, APOA1, LRRC37A, SERHL, ZNF383, RNASEH1, ODC1, PTPN14, BNIP3L, CCDC50, KANK1, RALGPS2, ERCC6L2, ZNF718,
IPO13, FAM151B, ELK4, SND1, SLC22A23, CD160, FANCC, SERHL2, MRPS27, RSBN1L, SPTBN1, SIDT1, CASP12, CHORDC1, DYRK2, HJV, GABARAP, PDIA3, OGFR, PTPRN2, ADAMTS2, FBRS, GALNT10, TNXA, PRSS38,
DOP1A, RBBP9, PDZK1, POLR3C, CISD1, PKD1L3, UCHL5, CEP43, MTFP1, RNF207, BNC2, LCAT, LIX1L, MZT2B, PLXNC1, PAN3, ST6GALNAC6, TBC1D22A, SLC39A10, BCR, DTX2, ERGIC3, KCNMB3, HELZ, KDM2A,
PLXNA2, NEK7, EPS15, ATF7IP, AXDND1, AGO4, WHR1, AADACL2, RSU1, ITGA10, IBA57, SLC9A3, DESI1, VIPR2, TBL1XR1, CHIC1, TIPARP, TOP1, GPHRB, PDE8B, ANKH, EGFLAM, PSMB7, CNNM3, AK9,
ATP6V1G3, STX3, DUSP4, ZNF716, AQR, ELOB
